ubiquitin binding (GO:0043130)
Caenorhabditis elegans, WormEnrichr library GO Molecular Function 2018

Set type: genes annotated to a Gene Ontology molecular function

Genes (20):
bub-3, Y57A10A.31, tli-1, npl-4.2, F44B9.5, otub-1, cks-1, hgrs-1, ubxn-2, rpn-13, stam-1, vps-36, npl-4.1, ufd-3, rad-23, C36E6.2, rae-1, Y71G12B.27, chtb-2, wdr-48
